Organism: Homo sapiens
Source: ChEA3 tissue library, circulatory
Content: genes co-expressed with the factor in samples of this tissue

Co-expressed genes (300):
TCF15 CLEC4GP1 HSPA12B GNB3 TSPAN11 GPR162 CLDN15 PLXNB3 CDH24 SAXO4 RNF208 MINK1 FAM171A2 HES7 RGS11 FAM167B ZNF219 DLG4 MICALL2 TMEM79 CCDC159 FIGNL2 ADAMTS7 MMP25 DUSP8P5
PIDD1 SGSH APLN AC129492.1 CPSF1 SGSM2 RHPN1 ZMIZ2 CMTM1 CASKIN2 PLCD3 PWWP2B TACSTD2 TEPSIN ZNF524 TMEM94 ZDHHC8 FAM3D ZNF358 NHSL3 BBC3 ZNF775 CERS1 CTXN1 ZDHHC1
SLC26A11 FAAP100 ENGASE MST1 HPCAL1 MTA1 CHAD SHANK3 PLEKHG5 GGA3 EXD3 OSBPL7 CCDC188 WDR24 SLC16A11 OPRL1 SLC16A13 MAP2K7 HDAC10 HOXB8 ABHD17A ZBTB45 CBARP RAB11FIP3 SAMD10
TNK2 DNAJC4 C17orf67 RP11-302M6.4 SCX ZNF575 LTB4R2 MAPK8IP3 SHC2 NYAP1 PLEKHG4 TBC1D3D SAMD14 MYPOP TSPEAR GPAA1P1 ZNF444 SGSM3 RP11-599B13.6 CEL NBEAL2 SLC9A5 ACSF2 SH2B1 DYRK1B
CTD-2135J3.4 RFX1 MATCAP1 RP11-290H9.2 ANO8 PACS2 F8A2 ZNF513 MBOAT7 PRKAR1B SPACDR DOCK6 RP11-274B21.3 NLGN2 MED15 NHERF2 TSPAN9 SPPL2B VWCE KAT2A PHOSPHO1 ANKRD13B TMEM259 SLC4A11 NME3
HOXB6 MAN2C1 LOC440461 DOK3 ZNF710 OXCT2 FBRSL1 LCN6 DTX2P1 KRT19 RNF44 MED25 ZNF76 HSD17B14 TMEM240 CCDC106 FHOD1 HSD17B1P1 SLC33A2 B3GNT8 SYCE1L AC018755.16 GRIN3B ASPDH PRR29
PCSK4 SCNN1D ABCG4 SPTBN5 SUMO2P17 LENG8 MARK4 PLXND1 RP11-565P22.6 TRPV4 GNRHR2P1 PGS1 RP11-34P13.16 TTYH3 HDAC7 VPS9D1 SULF2 PPP1R37 NEIL1 JAG2 ACBD4 HOXB4 ZNF771 NPDC1 ZNF692
ATP6V0A4 EFNA4 XRCC1 IGSF23 SELENOO ZBTB12 BORCS6 PNPLA6 RP11-887P2.3 TRIM46 HOXB3 FOXA1 IDUA ULK1 HSD11B1L CCDC120 ABCA7 TRIM74 ALOX12 MGAT5B RP11-34P13.15 BCAM ARRDC1 URAHP CDK2AP2P2
BRICD5 HEXD SEMA3F SAP25 CHADL GPR173 TMEM184B TOR4A DUX4L50 SLC25A35 SLC12A9 SNRNP70 EME2 GRN ABI3 AK1 KANK3 CTA-963H5.5 TRMT2A CCDC85B CIC PTOV1 C19orf81 HSD17B8 TH
NPEPL1 TUBG2 ZGLP1 ZNF865 RP11-5A19.5 ZNF579 LRFN3 CHKB-CPT1B TBKBP1 GAA PLD3 GIGYF1 TOX2 DAB2IP HOXB5 TMEM150A POLL PPT2 RP4-583P15.15 TNFRSF6B ACAP3 AP1G2 HCG4P3 SPATA20 SCRN2
NINL EPHB2 HOXA6 HSD17B1 MIF4GD COL27A1 HBQ1 AC002398.9 MPND RP11-54F2.1 NISCH MXD4 TOP3B GDPD3 RAI1 RP11-100G15.7 JUP FCSK SEMA4G TNFRSF25 TMEM25 ZNF428 P3H3 RFNG PCGF2
EVI5L CCDC61 FADS3 NCKAP5L LMTK3 JMJD7 ARVCF STX16-NPEPL1 SPATC1L CRACD ATG16L2 CLCN7 CAMTA2 ZNRF2P1 TBC1D3 MROH1 CRIP2 REC8 C20orf96 COL18A1 ADGRG1 NRGN HYI TUBGCP6 HCFC1R1

Transcription factor: FOXO6 (forkhead box O6)
